microRNA set: negative regulation of MHC class I biosynthetic process (GO:0045344)
Species: Mus musculus
Database: miEAA, GO Annotations mature

microRNAs (1):
- mmu-miR-487b-3p
